Gene set: Malignant ascites
Species: Homo sapiens
Database: Enrichr library DisGeNET
Set type: genes associated with a disease
Resource: https://www.disgenet.org

Genes (51):
UBASH3B MCC CD24 CCR6 GAL CD86 SERPINA1 XCL2 CD80 SHOX2 LPAR2 CD9 SCD HGF ZBTB7A TNFRSF10D VEGFA LPAR1 CD44 IL2 MIR4270 TNFSF10 PTGS2 CXCL8 AKIRIN2
ERBB2 DDX53 PITX2 EGFR KRT8 MTOR SERPINF1 EPCAM HLA-G MAGEA3 AREG ABCB1 FHIT IL10 HBEGF TBC1D9 LPA SEPTIN9 SLC47A1 CXCL12 ANXA6 GLB1 PNPLA2 CTLA4 CFLAR
XCL1
